# 16341039-TableS11

Organism: Homo sapiens
Source: Harmonizome dataset GeneSigDB Published Gene Signatures
Set type: PubMedID
Association: gene-PubMedID associations by PubMedID of publication reporting gene signature
Measurement: association by data aggregation

Genes (61):
- ACOX1 (acyl-CoA oxidase 1)
- ATF6B (activating transcription factor 6 beta)
- ATP1B2 (ATPase Na+/K+ transporting subunit beta 2)
- BLVRA (biliverdin reductase A)
- CCND1 (cyclin D1)
- CCNG1 (cyclin G1)
- CCNG2 (cyclin G2)
- CD2AP (CD2 associated protein)
- CDH2 (cadherin 2)
- CFP (complement factor properdin)
- CLPP (caseinolytic mitochondrial matrix peptidase proteolytic subunit)
- COA1 (cytochrome c oxidase assembly factor 1)
- COX7A1 (cytochrome c oxidase subunit 7A1)
- DEFA3 (defensin alpha 3)
- DNAJA2 (DnaJ heat shock protein family (Hsp40) member A2)
- EFEMP1 (EGF-like fibulin extracellular matrix protein 1)
- EIF3I (eukaryotic translation initiation factor 3 subunit I)
- EPB41 (erythrocyte membrane protein band 4.1)
- FBXO21 (F-box protein 21)
- FLNA (filamin A)
- FMO6P (flavin containing dimethylaniline monoxygenase 6, pseudogene)
- FSCN2 (fascin actin-bundling protein 2, retinal)
- H4C3 (H4 clustered histone 3)
- HNF4A (hepatocyte nuclear factor 4 alpha)
- HNRNPDL (heterogeneous nuclear ribonucleoprotein D like)
- KLRC1 (killer cell lectin like receptor C1)
- LEFTY2 (left-right determination factor 2)
- MAP2K1 (mitogen-activated protein kinase kinase 1)
- MYB (MYB proto-oncogene, transcription factor)
- MYL1 (myosin light chain 1)
- NKTR (natural killer cell triggering receptor)
- NPR2 (natriuretic peptide receptor 2)
- NR2C1 (nuclear receptor subfamily 2 group C member 1)
- PAX5 (paired box 5)
- PGK1 (phosphoglycerate kinase 1)
- PIM2 (Pim-2 proto-oncogene, serine/threonine kinase)
- PREP (prolyl endopeptidase)
- RFNG (RFNG O-fucosylpeptide 3-beta-N-acetylglucosaminyltransferase)
- RGL2 (ral guanine nucleotide dissociation stimulator like 2)
- RPL11 (ribosomal protein L11)
- RPL4 (ribosomal protein L4)
- RPS21 (ribosomal protein S21)
- RPS27A (ribosomal protein S27a)
- S100A2 (S100 calcium binding protein A2)
- SEC22B (SEC22 homolog B, vesicle trafficking protein)
- SEMA6C (semaphorin 6C)
- SLC10A1 (solute carrier family 10 member 1)
- SLC25A6 (solute carrier family 25 member 6)
- SLC35G6 (solute carrier family 35 member G6)
- SNORD58A (small nucleolar RNA, C/D box 58A)
- SRSF5 (serine and arginine rich splicing factor 5)
- SRSF6 (serine and arginine rich splicing factor 6)
- SRSF8 (serine and arginine rich splicing factor 8)
- TREX1 (three prime repair exonuclease 1)
- TULP3 (TUB like protein 3)
- UGT2B15 (UDP glucuronosyltransferase family 2 member B15)
- VAMP3 (vesicle associated membrane protein 3)
- VPS52 (VPS52 subunit of GARP complex)
- ZFR2 (zinc finger RNA binding protein 2)
- ZFYVE26 (zinc finger FYVE-type containing 26)
- ZKSCAN5 (zinc finger with KRAB and SCAN domains 5)

Study: PMID:16341039
Link: http://genesigdb.org/genesigdb/signaturedetail.jsp?signatureId=16341039-TableS11
